Cell type: MSN_214, allen brain
Species: Homo sapiens
Database: Human Reference Atlas ASCT+B tables
Located in: gray matter of forebrain
Organ: allen brain
References: Siletti, Kimberly et al. 2022. "Transcriptomic diversity of cell types across the adult human brain." bioRxiv. https://doi.org/10.1101/2022.10.12.511898; https://doi.org/10.1101/2022.10.12.511898

Gene markers (3):
- DRD1 (dopamine receptor D1)
- LINC01117 (long independently transcribed non-coding RNA 1117)
- STAC (SH3 and cysteine rich domain)
